# voltage-gated potassium channel activity (GO:0005249)

Organism: Homo sapiens
Source: miEAA, GO Annotations indirect mature

microRNAs (378):
hsa-miR-1306-5p, hsa-miR-92b-3p, hsa-miR-4749-3p, hsa-miR-4731-5p, hsa-miR-127-3p, hsa-miR-7515, hsa-miR-93-5p, hsa-miR-521, hsa-miR-1-3p, hsa-miR-7110-3p, hsa-miR-3622b-3p, hsa-miR-302d-3p, hsa-miR-136-5p, hsa-miR-6786-3p, hsa-miR-16-5p, hsa-miR-142-3p, hsa-miR-372-3p, hsa-miR-5003-3p, hsa-miR-548i, hsa-miR-663b, hsa-miR-5589-3p, hsa-miR-4470, hsa-miR-26b-5p, hsa-miR-6885-3p, hsa-miR-769-3p,
hsa-miR-582-3p, hsa-miR-367-3p, hsa-miR-6782-5p, hsa-miR-4789-5p, hsa-miR-2392, hsa-miR-6511b-5p, hsa-miR-708-5p, hsa-miR-204-5p, hsa-miR-4723-5p, hsa-miR-514b-5p, hsa-miR-4638-5p, hsa-miR-4647, hsa-miR-486-3p, hsa-miR-361-3p, hsa-miR-6738-5p, hsa-miR-6836-3p, hsa-miR-637, hsa-miR-5194, hsa-miR-194-3p, hsa-miR-548aj-5p, hsa-miR-6759-3p, hsa-miR-512-3p, hsa-miR-4642, hsa-miR-5089-5p, hsa-miR-4999-3p,
hsa-miR-548ae-5p, hsa-miR-550a-5p, hsa-miR-4801, hsa-miR-223-5p, hsa-miR-548e-3p, hsa-miR-582-5p, hsa-miR-5193, hsa-miR-15a-3p, hsa-miR-1226-3p, hsa-miR-190a-5p, hsa-miR-548y, hsa-miR-4287, hsa-miR-548g-5p, hsa-miR-942-5p, hsa-miR-4748, hsa-miR-374a-5p, hsa-miR-6867-5p, hsa-miR-3139, hsa-miR-548o-5p, hsa-miR-1275, hsa-miR-6124, hsa-miR-873-5p, hsa-miR-302c-3p, hsa-miR-4763-3p, hsa-miR-4662a-5p,
hsa-miR-4793-5p, hsa-miR-762, hsa-miR-3680-3p, hsa-miR-489-3p, hsa-miR-450b-3p, hsa-miR-7847-3p, hsa-miR-6781-3p, hsa-miR-550a-3-5p, hsa-miR-375-3p, hsa-miR-1253, hsa-miR-183-5p, hsa-miR-6769b-3p, hsa-miR-567, hsa-miR-3936, hsa-miR-342-3p, hsa-miR-520e-3p, hsa-miR-550b-2-5p, hsa-miR-376b-3p, hsa-miR-4646-5p, hsa-miR-6892-3p, hsa-miR-6513-5p, hsa-miR-4525, hsa-miR-5588-5p, hsa-miR-1323, hsa-miR-520b-3p,
hsa-miR-5703, hsa-miR-888-3p, hsa-miR-4505, hsa-miR-181d-3p, hsa-miR-5692c, hsa-miR-7-5p, hsa-miR-4722-3p, hsa-miR-192-5p, hsa-miR-1290, hsa-miR-548am-5p, hsa-miR-6765-3p, hsa-miR-92a-3p, hsa-miR-548aq-5p, hsa-miR-6085, hsa-miR-4433a-5p, hsa-miR-124-3p, hsa-miR-7108-5p, hsa-miR-192-3p, hsa-miR-6716-5p, hsa-miR-548d-5p, hsa-miR-520c-3p, hsa-miR-6814-5p, hsa-miR-660-3p, hsa-miR-548ad-5p, hsa-miR-374b-5p,
hsa-miR-1909-3p, hsa-miR-4802-5p, hsa-miR-7113-3p, hsa-miR-3179, hsa-miR-574-5p, hsa-miR-5692b, hsa-miR-125b-5p, hsa-miR-5693, hsa-miR-21-5p, hsa-miR-509-3-5p, hsa-miR-4448, hsa-miR-6749-3p, hsa-miR-4713-5p, hsa-miR-5704, hsa-miR-548ay-5p, hsa-miR-340-5p, hsa-miR-4717-5p, hsa-miR-371b-5p, hsa-miR-6069, hsa-miR-4662b, hsa-miR-513c-5p, hsa-miR-6742-3p, hsa-miR-5698, hsa-miR-148b-3p, hsa-miR-5580-3p,
hsa-miR-4313, hsa-miR-4789-3p, hsa-miR-548o-3p, hsa-miR-548h-3p, hsa-miR-4731-3p, hsa-miR-548z, hsa-miR-6728-3p, hsa-miR-548j-5p, hsa-miR-548ak, hsa-miR-1205, hsa-miR-548az-3p, hsa-miR-548at-3p, hsa-miR-511-3p, hsa-miR-548ap-5p, hsa-miR-1295b-3p, hsa-miR-616-5p, hsa-miR-6795-3p, hsa-miR-3926, hsa-miR-6752-3p, hsa-miR-3922-3p, hsa-miR-619-5p, hsa-miR-675-3p, hsa-miR-548f-3p, hsa-miR-329-5p, hsa-miR-4534,
hsa-miR-548a-5p, hsa-miR-6089, hsa-miR-548a-3p, hsa-miR-4799-3p, hsa-miR-372-5p, hsa-miR-211-5p, hsa-miR-373-5p, hsa-miR-6727-3p, hsa-miR-1233-3p, hsa-miR-7111-5p, hsa-miR-302b-3p, hsa-miR-4722-5p, hsa-miR-6747-5p, hsa-miR-4685-3p, hsa-miR-4455, hsa-miR-1286, hsa-miR-4673, hsa-miR-3924, hsa-miR-6728-5p, hsa-miR-1343-3p, hsa-miR-548bb-3p, hsa-miR-297, hsa-miR-377-3p, hsa-miR-218-5p, hsa-miR-20a-5p,
hsa-miR-548ay-3p, hsa-miR-3605-5p, hsa-miR-548c-5p, hsa-miR-5010-5p, hsa-miR-373-3p, hsa-miR-3152-5p, hsa-miR-559, hsa-miR-6722-3p, hsa-miR-3622a-3p, hsa-miR-4665-5p, hsa-miR-144-3p, hsa-miR-625-3p, hsa-miR-4282, hsa-miR-4655-5p, hsa-miR-548w, hsa-miR-509-5p, hsa-miR-26b-3p, hsa-miR-4692, hsa-miR-28-5p, hsa-miR-32-5p, hsa-miR-6793-3p, hsa-miR-3943, hsa-miR-541-5p, hsa-miR-371a-5p, hsa-miR-1249-5p,
hsa-miR-3941, hsa-miR-4279, hsa-miR-369-3p, hsa-miR-8485, hsa-miR-2682-3p, hsa-miR-4418, hsa-miR-4645-5p, hsa-miR-133b, hsa-miR-362-3p, hsa-miR-4759, hsa-miR-7974, hsa-miR-6870-5p, hsa-miR-609, hsa-miR-6803-3p, hsa-let-7b-5p, hsa-miR-5006-3p, hsa-miR-215-5p, hsa-miR-4446-3p, hsa-miR-4757-5p, hsa-miR-2682-5p, hsa-miR-6811-5p, hsa-miR-548ac, hsa-miR-548v, hsa-miR-4720-5p, hsa-miR-204-3p,
hsa-miR-507, hsa-miR-4666a-5p, hsa-miR-765, hsa-miR-101-3p, hsa-miR-629-3p, hsa-miR-4434, hsa-miR-3671, hsa-miR-3191-3p, hsa-miR-5197-5p, hsa-miR-6845-3p, hsa-miR-548x-5p, hsa-miR-129-5p, hsa-miR-33a-5p, hsa-miR-623, hsa-miR-4426, hsa-miR-20b-5p, hsa-miR-526b-3p, hsa-miR-520g-3p, hsa-miR-5011-5p, hsa-miR-139-5p, hsa-miR-376a-3p, hsa-miR-874-5p, hsa-miR-6074, hsa-miR-5589-5p, hsa-miR-4774-3p,
hsa-miR-4517, hsa-miR-3176, hsa-miR-6744-3p, hsa-miR-4747-3p, hsa-miR-548ar-3p, hsa-miR-6736-3p, hsa-miR-4760-3p, hsa-miR-4498, hsa-miR-3913-3p, hsa-miR-363-3p, hsa-miR-4438, hsa-miR-302e, hsa-miR-548h-5p, hsa-miR-603, hsa-miR-221-5p, hsa-miR-6825-5p, hsa-miR-4714-3p, hsa-miR-4492, hsa-miR-1277-5p, hsa-miR-548b-5p, hsa-miR-548as-5p, hsa-miR-449c-5p, hsa-miR-34b-5p, hsa-miR-190a-3p, hsa-miR-339-5p,
hsa-miR-4516, hsa-miR-3183, hsa-miR-7108-3p, hsa-miR-1225-3p, hsa-miR-4464, hsa-miR-6506-5p, hsa-miR-328-3p, hsa-miR-302a-3p, hsa-miR-6779-3p, hsa-miR-520a-3p, hsa-miR-4755-5p, hsa-miR-548ar-5p, hsa-miR-5582-3p, hsa-miR-6867-3p, hsa-miR-4768-3p, hsa-miR-1914-3p, hsa-miR-6721-5p, hsa-miR-6878-3p, hsa-miR-1914-5p, hsa-miR-520d-3p, hsa-miR-548ab, hsa-miR-6827-5p, hsa-miR-6852-5p, hsa-miR-557, hsa-miR-519d-3p,
hsa-miR-1304-5p, hsa-miR-548au-5p, hsa-miR-6504-3p, hsa-miR-548f-5p, hsa-miR-133a-3p, hsa-miR-1288-3p, hsa-miR-6864-5p, hsa-miR-4281, hsa-miR-6719-3p, hsa-miR-450b-5p, hsa-miR-548d-3p, hsa-miR-1207-5p, hsa-miR-8082, hsa-miR-548bb-5p, hsa-miR-500a-3p, hsa-miR-103a-3p, hsa-miR-8073, hsa-miR-5583-3p, hsa-miR-939-3p, hsa-miR-1228-3p, hsa-miR-186-3p, hsa-miR-4469, hsa-miR-548n, hsa-miR-6783-3p, hsa-miR-4514,
hsa-miR-6515-5p, hsa-miR-106b-5p, hsa-miR-335-3p, hsa-miR-4723-3p, hsa-miR-6797-5p, hsa-miR-520h, hsa-miR-6889-3p, hsa-miR-548au-3p, hsa-miR-6507-5p, hsa-miR-4267, hsa-miR-34a-5p, hsa-miR-4707-3p, hsa-miR-106a-5p, hsa-miR-7106-5p, hsa-miR-6832-3p, hsa-miR-329-3p, hsa-miR-3682-5p, hsa-miR-335-5p, hsa-miR-1271-3p, hsa-miR-625-5p, hsa-miR-767-5p, hsa-miR-3650, hsa-miR-25-3p, hsa-miR-4275, hsa-miR-5787,
hsa-miR-5001-5p, hsa-miR-17-5p, hsa-miR-543
